Organism: Candida tropicalis MYA-3404
Source: Gene Ontology annotations
Aspect: molecular function
Evidence codes: IEA electronic annotation

Genes annotated directly (2):
- GLT1 (glutamate synthase (NADH)): enables, IEA
- GDH3 (glutamate dehydrogenase (NADP(+))): enables, IEA

Further genes annotated to more specific terms (1):
- GDH2 (glutamate dehydrogenase (NAD(+)))

GO term: oxidoreductase activity, acting on the CH-NH2 group of donors, NAD or NADP as acceptor
Catalysis of an oxidation-reduction (redox) reaction in which a CH-NH2 group acts as a hydrogen or electron donor and reduces NAD+ or NADP.
Identifier: GO:0016639
Parent terms: is a oxidoreductase activity, acting on the CH-NH2 group of donors
Child terms with annotated genes: amino-acid dehydrogenase [NAD(P)+] activity (2)
